Organism: Homo sapiens
Source: Probes & Drugs

Targets (16):
- CDK5 (cyclin dependent kinase 5): biochemical pActivity 4.99
- MAPK1 (mitogen-activated protein kinase 1): biochemical pActivity 4.4
- RNASEL (ribonuclease L): biochemical pActivity 5.86
- GLA (galactosidase alpha): biochemical pActivity 4.45
- CDK5R1 (cyclin dependent kinase 5 regulatory subunit 1): biochemical pActivity 4.99
- REP: biochemical pActivity 4.37
- GAA (alpha glucosidase): biochemical pActivity 4.82
- LMNA (lamin A/C): biochemical pActivity 4.55
- FBXO3 (F-box protein 3): biochemical pActivity 5.1
- KDM4E (lysine demethylase 4E): biochemical pActivity 5.75
- XK (X-linked Kx blood group antigen, Kell and VPS13A binding protein): biochemical pActivity 4.14
- POLB (DNA polymerase beta): biochemical pActivity 5.3
- EPHX2 (epoxide hydrolase 2): biochemical pActivity 4.66
- CYP2D6 (cytochrome P450 family 2 subfamily D member 6 (gene/pseudogene)): biochemical pActivity 5.92
- AKR1B1 (aldo-keto reductase family 1 member B): biochemical pActivity 5.52
- MAPT (microtubule associated protein tau): biochemical pActivity 4.5

Compound: HYPEROSIDE
